GO term: dendritic tree
Species: Homo sapiens
Database: Gene Ontology annotations
Description: The entire complement of dendrites for a neuron, consisting of each primary dendrite and all its branches.
Identifier: GO:0097447
Parent terms: is a neuron projection; part of somatodendritic compartment
Child terms with annotated genes: dendrite (628)
Aspect: cellular component
Further genes annotated only to more specific terms: 627
Evidence codes: IDA direct assay; IEA electronic annotation; ISS sequence or structural similarity

Genes annotated directly (3):
- ELOVL5 (ELOVL fatty acid elongase 5): located in, IDA PMID:25065913
- RIT2 (Ras like without CAAX 2): located in, ISS; IEA
- CX3CR1 (C-X3-C motif chemokine receptor 1): located in, ISS (part of hippocampal neuron)
